Set: PMC4551554-204 2015 1573 MOESM3 ESM.xlsx-HDACi Consensus DOWN-sheet 3-Symbol
Species: Homo sapiens
Database: Enrichr library Rummagene signatures
Study: PMC4551554
Set type: gene sets mined from supplementary tables of open-access papers
Resource: https://rummagene.com/

Labelled down (170):
CCKBR, EGF, RAB33A, ERAP1, DENND1B, SFRP1, DAZ2, PRDM16, ME3, CA4, LRP2, SLC9B2, RPL31, CCDC136, SMAD2, FEZF2, LMAN1, FGF9, GLCCI1, NRG1, ADGRL3, ZC3H12C, ZNF385B, SPRY1, CNKSR2,
NKAIN3, RTN1, ZNF880, SOX11, GLIS3, TOX3, DAZL, KCNJ13, CTNND2, KIZ, CAPN6, LRRC3B, PTPRN2, ASTN1, PRSS23, SP8, NIN, ZNF503, FRZB, NPY2R, RBM24, SOCS3, HESX1, COLGALT2, GPC6,
DENND2A, PTPN5, SALL3, GRM3, PDE10A, KCND2, FGF8, CCNG2, F2RL2, CCNT2, NRIP3, LRRC8B, NELL2, MYLK, ST6GALNAC5, PROK2, SHISAL1, PPP1R9A, TLE4, NFATC4, CADM4, LRIG1, EFNA5, FZD5, EPHA4,
CXCR4, CDH2, YPEL2, TBC1D30, SCUBE2, SMOC1, LMO3, PCM1, NAV1, PTCH1, KCNK10, POU3F1, DLK1, RGMA, ZNF521, RAX, MAB21L2, SYT11, NLGN1, DLL1, KAT2B, SFRP2, HES5, LHX2, GKAP1,
MFAP3L, TMEM74, SOX2, DAZ3, RSPO2, DAZ1, FHOD3, USP49, S1PR3, ARHGAP5, HS3ST3B1, ZBTB16, IL1RAPL1, LIX1, NCALD, TMEM88, CDH8, RASA2, STK32A, ITGB5, ABCA5, BCL2L11, SLC6A8, DAZ4, ZFP14,
SOX3, MACROD2, MAK, SLC16A14, NR2F2, SIX3, CUL3, MAP6, FZD3, KAT7, TMEM178A, LRRC55, ARX, PURG, RYR3, PTX3, PAMR1, PLXNC1, CFAP91, GPC3, EPHB2, NF1, H2BC13, ADA, PCDHB14,
FBN1, KIF13A, SNX25, CCDC177, FBLN7, FZD2, PAX6, RASSF10, MACROH2A1, ZNF436, FJX1, WNT5B, IL17RD, DENND1A, MFNG, ARNT2, LCTL, NSD2, ELP4, PRUNE2
